# Spinocerebellar ataxia type 36

Organism: Homo sapiens
Source: Orphanet rare diseases and associated genes

An autosomal dominant cerebellar ataxia type 1 that characterized by gait and limb ataxia, lower limb spasticity, dysarthria, muscle fasiculations, tongue atrophy and hyperreflexia.

Associated genes (1):
- NOP56 (NOP56 ribonucleoprotein): disease-causing germline mutation(s)

Identifier: ORPHA:276198
Parent terms: is a Autosomal dominant cerebellar ataxia type I
